glycoproteinosis
Homo sapiens, Rat Genome Database disease ontology annotations

A mucolipidosis that is characterized by a deficiency of the enzyme alpha-N -acetyl neuraminidase (sialidase).

Identifier: DOID:3343
Synonyms: cherry red spot myoclonus syndrome; ganglioside sialidase deficiency disease; mucolipidosis type III; pseudo-Hurler disease; pseudo-Hurler diseases; Pseudo Hurler Polydystrophy
Parent terms: is a mucolipidosis; is a carbohydrate metabolic disorder; is a Metabolic Bone Diseases; is a Lysosomal Storage Diseases, Nervous System
Child terms with annotated genes: microvillus inclusion disease (4); mucolipidosis II alpha/beta (2); mucolipidosis III alpha/beta (1); mucolipidosis III gamma (1); Neuraminidase Deficiency (2)
Evidence codes: IAGP association of genotype and phenotype; ISS sequence or structural similarity

Genes annotated directly (4):
- GNPTAB (N-acetylglucosamine-1-phosphate transferase subunits alpha and beta): IAGP from ClinVar; IAGP from ClinVar PMID:16199547; IAGP from ClinVar PMID:17576681; 9 more
- GNPTG (N-acetylglucosamine-1-phosphate transferase subunit gamma): IAGP PMID:10712439
- MCOLN1 (mucolipin TRP cation channel 1): IAGP PMID:10973263
- NEU1 (neuraminidase 1): IAGP from ClinVar PMID:10767332; IAGP from ClinVar PMID:11063730; IAGP from ClinVar PMID:14695530; 2 more

Further genes annotated to more specific terms (5):
- ABCC8 (ATP binding cassette subfamily C member 8)
- CDC42 (cell division cycle 42)
- MYO5B (myosin VB)
- SNHG22 (small nucleolar RNA host gene 22)
- STX3 (syntaxin 3)
